Organism: Homo sapiens
Source: DisGeNET, curated associations
Class: Sign or Symptom

Associated genes (5):
- CSF3 (colony stimulating factor 3): score 0.30; CTD; 1 papers
- GNRH1 (gonadotropin releasing hormone 1): score 0.30; CTD; 1 papers
- IFNA2 (interferon alpha 2): score 0.30; CTD; 1 papers
- IL6 (interleukin 6): score 0.30; CTD; 1 papers
- OXT (oxytocin/neurophysin I prepropeptide): score 0.30; CTD; 1 papers

Disease: Bilateral Headache
UMLS: C0423623
